# ubiquitin conjugating enzyme binding

Organism: Macaca mulatta
Source: Gene Ontology annotations
Aspect: molecular function
Evidence codes: IBA biological aspect of ancestor; IEA electronic annotation

Binding to a ubiquitin conjugating enzyme, any of the E2 proteins.

Genes annotated directly: enables, IBA (14):
- SIAH1 (siah E3 ubiquitin protein ligase 1)
- UBE3D (ubiquitin protein ligase E3D)
- ANKIB1 (ankyrin repeat and IBR domain containing 1)
- RNF217 (ring finger protein 217)
- A0A5F7ZAM3
- SIAH3 (siah E3 ubiquitin protein ligase family member 3)
- SIAH2 (siah E3 ubiquitin protein ligase 2)
- RNF144A (ring finger protein 144A)
- RNF19B (ring finger protein 19B)
- RNF14 (ring finger protein 14)
- TOLLIP (toll interacting protein)
- RNF19A (ring finger protein 19A, RBR E3 ubiquitin protein ligase)
- LOC716637 (putative E3 ubiquitin-protein ligase RNF144A-A)
- RNF144B (ring finger protein 144B)

Genes annotated directly: enables, IBA; IEA (5):
ARIH1, ARIH2, MARCHF7, PRKN, RNF180

Genes annotated directly: enables, IEA (7):
MARCHF6 RNF125 AUP1 FOXL2 TRAF6 PPARA ZMYM2

Identifier: GO:0031624
Parent terms: is a ubiquitin-like protein conjugating enzyme binding
